D-dopachrome decarboxylase activity
Bos taurus, Gene Ontology annotations

Catalysis of the reaction: D-dopachrome + H+ = 5,6-dihydroxyindole + CO2.

Identifier: GO:0033981
Synonyms: dopachrome decarboxylase activity
Parent terms: is a carboxy-lyase activity
Aspect: molecular function
Evidence codes: IEA electronic annotation; ISS sequence or structural similarity

Genes annotated directly (1):
- DDT (D-dopachrome tautomerase): enables, IEA; ISS
